negative regulation of bone remodeling
Gallus gallus, Gene Ontology annotations

Any process that stops, prevents, or reduces the frequency, rate or extent of bone remodeling.

Identifier: GO:0046851
Synonyms: down regulation of bone remodeling; down-regulation of bone remodeling; downregulation of bone remodeling; negative regulation of bone remodelling
Parent terms: is a negative regulation of tissue remodeling; is a regulation of bone remodeling
Regulates: negatively regulates bone remodeling
Child terms with annotated genes: negative regulation of bone resorption (4)
Aspect: biological process
Evidence codes: IEA electronic annotation

Genes annotated directly (2):
- GREM1 (gremlin 1, DAN family BMP antagonist): involved in, IEA
- SFRP1 (secreted frizzled related protein 1): involved in, IEA

Further genes annotated to more specific terms (4):
- CARTPT (CART prepropeptide)
- INPP5D (inositol polyphosphate-5-phosphatase D)
- LOC100859819 (cocaine- and amphetamine-regulated transcript protein-like)
- GPR137B (G protein-coupled receptor 137B)
